cardiac neural crest cell development involved in outflow tract morphogenesis
Mus musculus, Gene Ontology annotations

The process aimed at the progression of a cardiac neural crest cell over time, from initial commitment of the cell to its specific fate, to the fully functional differentiated cell that contributes to the shaping of the outflow tract.

Identifier: GO:0061309
Parent terms: is a cardiac neural crest cell development involved in heart development; part of outflow tract morphogenesis
Child terms with annotated genes: cardiac neural crest cell migration involved in outflow tract morphogenesis (7)
Aspect: biological process
Evidence codes: IDA direct assay; IMP mutant phenotype

Genes annotated directly (6):
- Dicer1 (dicer 1, ribonuclease type III): acts upstream of or within, IMP PMID:21098571
- Hand2 (heart and neural crest derivatives expressed 2): involved in, IMP PMID:19008477
- Hes1 (hes family bHLH transcription factor 1): acts upstream of or within, IMP (occurs in heart) PMID:19609448
- Jag1 (jagged 1): involved in, IMP PMID:19509466
- Mir452 (microRNA 452): acts upstream of or within, IDA PMID:21098571
- Twist1 (twist basic helix-loop-helix transcription factor 1): acts upstream of or within, IMP PMID:18539270

Further genes annotated to more specific terms (5):
- Cdc42 (cell division cycle 42)
- Ednra (endothelin receptor type A)
- Folr1 (folate receptor alpha)
- Pitx2 (paired-like homeodomain transcription factor 2)
- Edn1 (endothelin 1)
